Organism: Homo sapiens
Source: Probes & Drugs

Targets (10):
- BLM (BLM RecQ like helicase): biochemical pActivity 7.65
- DACC: inhibitor; drug target
- MRCB: inhibitor; drug target
- MRCA: inhibitor; drug target
- NFO: biochemical pActivity 5.0
- IDE (insulin degrading enzyme): cellular pActivity 5.16
- DACA: inhibitor; drug target
- MRDA: inhibitor; drug target
- DACB: inhibitor; drug target
- FTSI: inhibitor; drug target

Compound: CEFMETAZOLE
